Organism: Homo sapiens
Source: Harmonizome dataset CTD Gene-Chemical Interactions
Set type: chemical
Association: gene-chemical associations by manual literature curation
Measurement: association by literature curation

Genes (11):
BCL2L1, UROD, ADIPOQ, HMOX1, CAT, GSTM1, ODC1, CYBA, CYP1A2, CASP3, CYP1A1

Gene list: Iron-Dextran Complex
Link: http://ctdbase.org/detail.go?type=chem&acc=D007505
